Disease: amelogenesis imperfecta type 1A
Species: Homo sapiens
Database: Alliance of Genome Resources disease annotations
Description: An amelogenesis imperfecta that has material basis in heterozygous mutation in the beta-3 laminin gene (LAMB3) on chromosome 1q32.
Identifier: DOID:0110054
Synonyms: AI1A; AMELOGENESIS IMPERFECTA, HYPOPLASTIC TYPE IA; amelogenesis imperfecta, local hypoplastic form; AMELOGENESIS IMPERFECTA, TYPE IA; generalized microdontia; Hypoplastic type amelogenesis imperfecta
Parent terms: is a autosomal dominant disease; is a amelogenesis imperfecta
Evidence codes: IAGP association of genotype and phenotype

Associated genes (1):
- LAMB3 (laminin subunit beta 3): implicated, IAGP
